pexophagy (GO:0000425)
Mus musculus, miEAA, GO Annotations indirect mature

microRNAs (15):
- mmu-miR-466q
- mmu-miR-466f-3p
- mmu-miR-466f-5p
- mmu-miR-20a-5p
- mmu-miR-93-5p
- mmu-miR-17-5p
- mmu-miR-377-3p
- mmu-miR-704
- mmu-miR-106a-5p
- mmu-miR-342-3p
- mmu-miR-669c-3p
- mmu-miR-3100-3p
- mmu-miR-672-3p
- mmu-miR-467f
- mmu-miR-542-3p
